ABprapaa
Caenorhabditis elegans, Alliance of Genome Resources curated wild-type expression

embryonic cell

Identifier: WBbt:0006163
Parent terms: is a embryonic cell

Genes expressed here (4):
- ten-1 (EGF-like domain-containing protein;Teneurin-1;Tox-GHH domain-containing protein): (Nematoda Life Stage, in situ reporter) PMID:15936327
- hlh-2 (Helix-loop-helix protein hlh-2): (Nematoda Life Stage, immunohistochemistry) PMID:9187144
- egl-18 (Putative transcription factor egl-18): (Nematoda Life Stage, in situ reporter) PMID:11532911
- elt-6 (Transcription factor elt-6): (Nematoda Life Stage, in situ reporter) PMID:11532911
